Intestinal stem cells, Gut
Mosquitoes, singleCellBase

Subtypes: Intestinal stem cell/enteroblast cell
Papers: Heterogeneity of midgut cells and their differential responses to blood meal ingestion by the mosquito, Aedes aegypti
Tissue: Gut

Markers, PMID 33188922 (2):
Klu, Delta
